# Adams-Oliver syndrome 3

Organism: Caenorhabditis elegans
Source: Alliance of Genome Resources disease annotations
Evidence codes: IEA electronic annotation

An Adams-Oliver syndrome that has material basis in heterozygous mutation in the RBPJ gene on chromosome 4p15.2.

Associated genes (1):
- lag-1 (Suppressor of hairless protein homolog): implicated via orthology, IEA based on RBPJ (Hsa)

Identifier: DOID:0061179
Synonyms: AOS3; RBPJ-related condition
Parent terms: is a autosomal dominant disease; is a Adams-Oliver syndrome
